# chromosome organization involved in meiotic cell cycle

Organism: Arabidopsis thaliana
Source: Gene Ontology annotations
Aspect: biological process
Evidence codes: IBA biological aspect of ancestor; IEA electronic annotation

A process of chromosome organization that is involved in a meiotic cell cycle.

Genes annotated directly (5):
- ATM (Serine/Threonine-kinase ATM-like protein): involved in, IEA
- DMC1 (DNA repair (Rad51) family protein): involved in, IBA
- PRD3 (putative recombination initiation defects 3): involved in, IEA
- RAD50 (DNA repair-recombination protein (RAD50)): involved in, IBA
- RAD51 (RAS associated with diabetes protein 51): involved in, IBA

Further genes annotated to more specific terms (40):
AHP2, ASY1, ASY2, ASY3, AT1G11060, AT1G33500, AT1G48360, AT1G78790, AT3G10440, AT3G28370, AT3G44960, AT3G57060, AT3G63480, AT4G14970, AT4G15890, AT4G18490, AT4G24710, AT5G04320, AT5G50930, ATSPO11-1, HEB2, HEI10, MMD1, MPS1, MSH4,
MSH5, MUS81, PHS1, PKDM7D, PRD1, RBR1, RCK, RPA1A, SDS, SPO11-2, SUN1, SUN2, SYN1, ZYP1a, ZYP1b

Identifier: GO:0070192
Synonyms: chromosome organisation involved in meiosis; meiotic chromosome organization
Parent terms: is a chromosome organization; is a meiotic cell cycle process
Child terms with annotated genes: homologous chromosome pairing at meiosis (31); synaptonemal complex assembly (7); meiotic chromosome condensation (6); meiotic telomere clustering (2); meiotic sister chromatid segregation (4)
